GO term: regulation of cellular response to heat
Species: Dictyostelium discoideum
Database: Gene Ontology annotations
Description: Any process that modulates the frequency, rate or extent of cellular response to heat.
Identifier: GO:1900034
Synonyms: regulation of cellular response to heat stress
Parent terms: is a regulation of cellular response to stress
Regulates: regulates cellular response to heat
Aspect: biological process
Evidence codes: IEA electronic annotation

Genes annotated directly (1):
- DDB_G0294611 (hypothetical protein): involved in, IEA
